Compound: PD137116
Species: Homo sapiens
Database: Probes & Drugs

Targets (4):
- ERBB4 (erb-b2 receptor tyrosine kinase 4): covalent; biochemical pActivity 8.52; cellular pActivity 8.52
- ERBB2 (erb-b2 receptor tyrosine kinase 2): covalent; biochemical pActivity 7.38; cellular pActivity 7.38
- EGFR (epidermal growth factor receptor): covalent; biochemical pActivity 7.6; cellular pActivity 7.78
- JAK3 (Janus kinase 3): cellular pActivity 5.91
